Organism: Danio rerio
Source: Alliance of Genome Resources curated wild-type expression
Aspect: zebrafish anatomy

Genes expressed here (28):
- bmp4 (bone morphogenetic protein 4): (Pharyngula:Prim-5, RNA in situ) PMID:27747403
- mef2d (myocyte enhancer factor 2d): (Pharyngula:Prim-5, RNA in situ) PMID:20652955
- st14a (ST14 transmembrane serine protease matriptase a): (Pharyngula:Prim-5, RNA in situ) PMID:17728346
- arnt2 (aryl hydrocarbon receptor nuclear translocator 2): (Segmentation:14-19 somites, RNA in situ) PMID:12151636
- zbtb10 (zinc finger and BTB domain containing 10): (Pharyngula:Prim-5, RNA in situ)
- spint2 (serine peptidase inhibitor, Kunitz type, 2): (Pharyngula:Prim-5, RNA in situ) PMID:33826923
- robo2 (roundabout, axon guidance receptor, homolog 2 (Drosophila)): (Pharyngula:Prim-5, RNA in situ) PMID:15716341
- otx2b (orthodenticle homeobox 2b): (Pharyngula:Prim-5, RNA in situ) PMID:7893604
- chrna2a (cholinergic receptor nicotinic alpha 2a subunit): (Segmentation:20-25 somites, RNA in situ) PMID:24738729; (Pharyngula:Prim-5, immunohistochemistry) PMID:24738729
- bdnf (brain derived neurotrophic factor): (Pharyngula:Prim-5, RNA in situ) PMID:24588510
- grhl2b (grainyhead like transcription factor 2b): (Pharyngula:Prim-5, RNA in situ) PMID:22223680; (Segmentation:14-19 somites, RNA in situ) PMID:22223680
- cxcr4b (C-X-C motif chemokine receptor 4b): (Pharyngula:Prim-5, RNA in situ) PMID:14659876
- f11r.1 (F11 receptor, tandem duplicate 1): (Segmentation:10-13 somites, RNA in situ) PMID:22815827; (Segmentation:20-25 somites, RNA in situ) PMID:22815827; 1 more
- tp73 (tumor protein p73): (Pharyngula:Prim-5, RNA in situ) PMID:14659876
- mical2b (microtubule associated monooxygenase, calponin and LIM domain containing 2b): (Pharyngula:Prim-5, RNA in situ) PMID:21035094
- spint1b (serine peptidase inhibitor, Kunitz type 1 b): (Pharyngula:Prim-5, RNA in situ) PMID:17728346
- srrm4 (serine/arginine repetitive matrix 4): (Pharyngula:Prim-5, RNA in situ) PMID:40053833
- f11r.2 (F11 receptor, tandem duplicate 2): (Pharyngula:Prim-5, RNA in situ) PMID:22815827; (Segmentation:20-25 somites, RNA in situ) PMID:22815827
- otx1 (orthodenticle homeobox 1): (Pharyngula:Prim-5, RNA in situ) PMID:7893604
- epcam (epithelial cell adhesion molecule): (Pharyngula:Prim-5, RNA in situ) PMID:24989799
- adgrg6 (adhesion G protein-coupled receptor G6): (Pharyngula:Prim-5, RNA in situ) PMID:24067352
- sox10 (SRY-box transcription factor 10): (Pharyngula:Prim-5, RNA in situ) PMID:24067352
- boc (BOC cell adhesion associated, oncogene regulated): (Pharyngula:Prim-5, RNA in situ) PMID:15776441
- hs3st1l2 (heparan sulfate (glucosamine) 3-O-sulfotransferase 1-like 2): (Pharyngula:Prim-5, RNA in situ) PMID:17075882
- pgk1 (phosphoglycerate kinase 1): (Pharyngula:Prim-5, RNA in situ) PMID:32338604
- sp8a (sp8 transcription factor a): (Pharyngula:Prim-5, RNA in situ)
- rltgr (RAMP-like triterpene glycoside receptor): (Pharyngula:Prim-5, immunohistochemistry) PMID:29044184
- spint1a (serine peptidase inhibitor, Kunitz type 1 a): (Pharyngula:Prim-5, RNA in situ) PMID:17728346

Structure: primitive olfactory epithelium
Identifier: ZFA:0001431
Parent terms: is a anatomical entity; is a epithelium; part of olfactory placode
